Apoptosis
Homo sapiens, Harmonizome dataset WikiPathways Pathways 2024

Link: https://www.wikipathways.org/pathways/WP254.html
Set type: pathway
Association: protein-pathway associations from curated pathways
Measurement: association by literature curation

Genes (84):
- TP73 (tumor protein p73)
- CASP6 (caspase 6)
- PMAIP1 (phorbol-12-myristate-13-acetate-induced protein 1)
- IGF1 (insulin like growth factor 1)
- TNFRSF25 (TNF receptor superfamily member 25)
- HELLS (helicase, lymphoid specific)
- XIAP (X-linked inhibitor of apoptosis)
- MAP3K1 (mitogen-activated protein kinase kinase kinase 1)
- NFKB1 (nuclear factor kappa B subunit 1)
- BCL2 (BCL2 apoptosis regulator)
- BAD (BCL2 associated agonist of cell death)
- JUN (Jun proto-oncogene, AP-1 transcription factor subunit)
- MAP2K4 (mitogen-activated protein kinase kinase 4)
- TP53 (tumor protein p53)
- TNFRSF1A (TNF receptor superfamily member 1A)
- FASLG (Fas ligand)
- CASP1 (caspase 1)
- NFKBIE (NFKB inhibitor epsilon)
- HRK (harakiri, BCL2 interacting protein)
- CHUK (component of inhibitor of nuclear factor kappa B kinase complex)
- SCAF11 (SR-related CTD associated factor 11)
- CASP4 (caspase 4)
- IRF4 (interferon regulatory factor 4)
- TNFRSF1B (TNF receptor superfamily member 1B)
- MYC (MYC proto-oncogene, bHLH transcription factor)
- IRF2 (interferon regulatory factor 2)
- PIK3R1 (phosphoinositide-3-kinase regulatory subunit 1)
- BIRC3 (baculoviral IAP repeat containing 3)
- BNIP3L (BCL2 interacting protein 3 like)
- PRF1 (perforin 1)
- CASP9 (caspase 9)
- CASP3 (caspase 3)
- APAF1 (apoptotic peptidase activating factor 1)
- TNFSF10 (TNF superfamily member 10)
- CFLAR (CASP8 and FADD like apoptosis regulator)
- NFKBIB (NFKB inhibitor beta)
- TRAF1 (TNF receptor associated factor 1)
- TRAF3 (TNF receptor associated factor 3)
- BOK (BCL2 family apoptosis regulator BOK)
- BAK1 (BCL2 antagonist/killer 1)
- IRF1 (interferon regulatory factor 1)
- TRADD (TNFRSF1A associated via death domain)
- TNFRSF10B (TNF receptor superfamily member 10b)
- IRF6 (interferon regulatory factor 6)
- NFKBIA (NFKB inhibitor alpha)
- MCL1 (MCL1 apoptosis regulator, BCL2 family member)
- TNFRSF21 (TNF receptor superfamily member 21)
- MAPK10 (mitogen-activated protein kinase 10)
- CASP7 (caspase 7)
- RELA (RELA proto-oncogene, NF-kB subunit)
- CASP8 (caspase 8)
- IGF2 (insulin like growth factor 2)
- IRF7 (interferon regulatory factor 7)
- IKBKB (inhibitor of nuclear factor kappa B kinase subunit beta)
- CASP10 (caspase 10)
- LTA (lymphotoxin alpha)
- AKT1 (AKT serine/threonine kinase 1)
- MDM2 (MDM2 proto-oncogene)
- TP63 (tumor protein p63)
- DFFB (DNA fragmentation factor subunit beta)
- IGF1R (insulin like growth factor 1 receptor)
- BBC3 (BCL2 binding component 3)
- IRF5 (interferon regulatory factor 5)
- BAX (BCL2 associated X, apoptosis regulator)
- BIRC2 (baculoviral IAP repeat containing 2)
- IKBKG (inhibitor of nuclear factor kappa B kinase regulatory subunit gamma)
- TRAF2 (TNF receptor associated factor 2)
- BIRC5 (baculoviral IAP repeat containing 5)
- FADD (Fas associated via death domain)
- BID (BH3 interacting domain death agonist)
- BCL2L1 (BCL2 like 1)
- CRADD (CARD and death domain containing adaptor protein)
- BCL2L2 (BCL2 like 2)
- IRF3 (interferon regulatory factor 3)
- RIPK1 (receptor interacting serine/threonine kinase 1)
- FAS (Fas cell surface death receptor)
- DFFA (DNA fragmentation factor subunit alpha)
- CYCS (cytochrome c, somatic)
- BCL2L11 (BCL2 like 11)
- CASP2 (caspase 2)
- GZMB (granzyme B)
- DIABLO (diablo IAP-binding mitochondrial protein)
- TNF (tumor necrosis factor)
- CDKN2A (cyclin dependent kinase inhibitor 2A)
